# TM9SF3

Organism: Homo sapiens
Source: miEAA, miRTarBase mature

microRNAs (104):
hsa-miR-100-5p, hsa-miR-10b-3p, hsa-miR-1236-3p, hsa-miR-124-3p, hsa-miR-1277-5p, hsa-miR-1286, hsa-miR-1296-3p, hsa-miR-15b-5p, hsa-miR-16-2-3p, hsa-miR-181a-5p, hsa-miR-186-5p, hsa-miR-188-3p, hsa-miR-193b-3p, hsa-miR-195-3p, hsa-miR-21-5p, hsa-miR-216b-5p, hsa-miR-2277-3p, hsa-miR-24-3p, hsa-miR-26b-5p, hsa-miR-30c-5p, hsa-miR-3125, hsa-miR-3148, hsa-miR-3152-3p, hsa-miR-3163, hsa-miR-331-3p,
hsa-miR-34a-5p, hsa-miR-34c-5p, hsa-miR-3916, hsa-miR-410-3p, hsa-miR-412-5p, hsa-miR-4310, hsa-miR-4433a-5p, hsa-miR-4433b-5p, hsa-miR-4447, hsa-miR-4460, hsa-miR-4472, hsa-miR-449a, hsa-miR-449b-5p, hsa-miR-4666a-5p, hsa-miR-4672, hsa-miR-4722-5p, hsa-miR-4727-3p, hsa-miR-4762-5p, hsa-miR-4778-3p, hsa-miR-484, hsa-miR-5011-5p, hsa-miR-5197-5p, hsa-miR-545-5p, hsa-miR-548a-5p, hsa-miR-548ab,
hsa-miR-548ac, hsa-miR-548ad-5p, hsa-miR-548ae-3p, hsa-miR-548ae-5p, hsa-miR-548ah-3p, hsa-miR-548aj-3p, hsa-miR-548ak, hsa-miR-548am-3p, hsa-miR-548am-5p, hsa-miR-548ap-5p, hsa-miR-548aq-3p, hsa-miR-548aq-5p, hsa-miR-548ar-5p, hsa-miR-548as-5p, hsa-miR-548au-3p, hsa-miR-548au-5p, hsa-miR-548ay-5p, hsa-miR-548b-5p, hsa-miR-548bb-3p, hsa-miR-548bb-5p, hsa-miR-548c-3p, hsa-miR-548c-5p, hsa-miR-548d-3p, hsa-miR-548d-5p, hsa-miR-548h-3p,
hsa-miR-548h-5p, hsa-miR-548i, hsa-miR-548j-3p, hsa-miR-548j-5p, hsa-miR-548n, hsa-miR-548o-5p, hsa-miR-548w, hsa-miR-548x-3p, hsa-miR-548y, hsa-miR-548z, hsa-miR-5588-5p, hsa-miR-559, hsa-miR-6504-3p, hsa-miR-656-3p, hsa-miR-6751-5p, hsa-miR-6752-5p, hsa-miR-6768-5p, hsa-miR-6803-5p, hsa-miR-6834-3p, hsa-miR-6835-5p, hsa-miR-6842-5p, hsa-miR-6859-5p, hsa-miR-7110-5p, hsa-miR-7157-5p, hsa-miR-744-5p,
hsa-miR-873-5p, hsa-miR-889-3p, hsa-miR-9-3p, hsa-miR-922
